# SENSE OF SMELL

Organism: Homo sapiens
Source: Enrichr library GWAS Catalog 2025
Set type: genes mapped to variants associated with a trait
Resource: https://www.ebi.ac.uk/gwas

Genes (13):
PPM1H, ERC2, KANSL1, SMIM29, TOMM40, DHX15, SPON1, PCDH9, ADRA1D, STAB2, NSF, ESM1, NCAM1
